Gene list: PMC7010257 F5
Species: Homo sapiens
Database: Enrichr library PFOCR Pathways 2023
Study: PMC7010257
Set type: genes read from a pathway figure of a published paper
Resource: https://pfocr.wikipathways.org/

Genes (11):
C2 EGFR EIF4EBP1 ERBB2 ERBB3 EZH2 FN1 MAK MAPK3 MDM2 TP53
